Organism: Canis lupus familiaris
Source: Gene Ontology annotations
Aspect: molecular function
Evidence codes: IEA electronic annotation

Genes annotated directly (1):
- COLEC11 (collectin subfamily member 11): enables, IEA

GO term: calcium-dependent carbohydrate binding
Binding to a carbohydrate in the presence of calcium.
Identifier: GO:0120153
Parent terms: is a carbohydrate binding
